Thickening Of Pleura
Homo sapiens, Harmonizome dataset DisGeNET Gene-Disease Associations

Link: https://www.disgenet.org/browser/0/1/0/C0264545
Set type: disease
Association: gene-disease associations curated from genetic association studies
Measurement: genetic association by data aggregation from genome-wide association and other genetic association studies

Genes (23):
GSTP1 CARD8 AGT TIMP2 KIF5A FGF9 CXCL10 CAPN1 BMP7 ACTB IL17A TGFB1 CRISPLD2 F2R SERPINE1 LLGL1 TRIM21 IL18 EDN1 VPS51 ANGPT2 S100A4 TGFA
